Organism: Homo sapiens
Source: miEAA, miRWalk Pathways mature

microRNAs (65):
hsa-let-7b-5p, hsa-let-7e-5p, hsa-miR-1-3p, hsa-miR-100-5p, hsa-miR-103a-3p, hsa-miR-106a-5p, hsa-miR-106b-5p, hsa-miR-122-5p, hsa-miR-1226-3p, hsa-miR-124-3p, hsa-miR-1301-3p, hsa-miR-130b-3p, hsa-miR-130b-5p, hsa-miR-132-3p, hsa-miR-146a-5p, hsa-miR-149-5p, hsa-miR-155-5p, hsa-miR-15a-5p, hsa-miR-16-5p, hsa-miR-17-5p, hsa-miR-186-5p, hsa-miR-18a-3p, hsa-miR-18a-5p, hsa-miR-192-5p, hsa-miR-193b-3p,
hsa-miR-196a-5p, hsa-miR-197-3p, hsa-miR-19b-3p, hsa-miR-20a-5p, hsa-miR-210-3p, hsa-miR-215-5p, hsa-miR-222-3p, hsa-miR-23b-3p, hsa-miR-24-3p, hsa-miR-25-3p, hsa-miR-26a-5p, hsa-miR-26b-5p, hsa-miR-27b-3p, hsa-miR-296-3p, hsa-miR-29a-3p, hsa-miR-30a-5p, hsa-miR-30c-5p, hsa-miR-31-5p, hsa-miR-3200-3p, hsa-miR-320a-3p, hsa-miR-324-3p, hsa-miR-324-5p, hsa-miR-335-5p, hsa-miR-339-5p, hsa-miR-33a-5p,
hsa-miR-34a-5p, hsa-miR-373-3p, hsa-miR-423-3p, hsa-miR-455-3p, hsa-miR-484, hsa-miR-521, hsa-miR-615-3p, hsa-miR-7-5p, hsa-miR-744-5p, hsa-miR-877-3p, hsa-miR-92a-3p, hsa-miR-93-5p, hsa-miR-941, hsa-miR-98-5p, hsa-miR-99a-5p

microRNA set: hsa03420 Nucleotide excision repair
